Organism: Homo sapiens
Source: Orphanet rare diseases and associated genes

Associated genes (1):
- PSAP (prosaposin): disease-causing germline mutation(s)

Disease: Atypical Gaucher disease due to saposin C deficiency
Identifier: ORPHA:309252
Parent terms: is a Gaucher disease
